Phenotype: pelvic fin bud
Organism: Danio rerio
Source: ZFIN single-gene phenotypes, by affected structure or process
Aspect: zebrafish anatomy
Fin bud that develops into the pelvic fin.
Identifier: ZFA:0001384
Synonyms: pelvic fin buds
Parent terms: is a anatomical entity; is a fin bud
Child terms with annotated genes: apical ectodermal ridge pelvic fin bud (1); mesoderm pelvic fin bud (1)

Genes whose perturbation gives this phenotype (1):
- tbx4 (T-box transcription factor 4): (lacks all parts of type apical ectodermal ridge pelvic fin bud) tbx4<mq6/mq6> ZDB-PUB-160220-10; (mesenchyme increased distribution) tbx4<mq6/mq6> ZDB-PUB-160220-10; (apical ectodermal ridge formation arrested) tbx4<mq6/mq6> ZDB-PUB-160220-10; 1 more
